Transcription factor: LIN28B (lin-28 RNA binding posttranscriptional regulator B)
Species: Homo sapiens
Database: TransmiR v3, literature

Repressed microRNAs (8):
- hsa-let-7b: feedback loop; PMID 21482675
- hsa-let-7e: feedback loop; PMID 21482675
- hsa-let-7f: PMID 21482675
- hsa-let-7i: feedback loop; PMID 21482675
- hsa-let-7g: feedback loop; PMID 19745602, 21482675
- hsa-let-7d: feedback loop; PMID 21482675
- hsa-let-7a: PMID 21482675
- hsa-let-7c: feedback loop; PMID 21482675
